neuronal ceroid lipofuscinosis 5
Mus musculus, Alliance of Genome Resources disease annotations

A neuronal ceroid lipofuscinosis that is characterized by lipopigment patterns with mixed combinations of 'granular,' 'curvilinear,' and 'fingerprint' profiles, progressive dementia, seizures, and progressive visual failure and has material basis in homozygous or compound heterozygous mutation in the CLN5 gene on chromosome 13q22.

Identifier: DOID:0110728
Synonyms: CLN5; CLN5-RELATED DISORDER; neuronal ceroid lipofuscinosis 5, variable age at onset; neuronal ceroid lipofuscinosis 5 variable age of onset
Parent terms: is a autosomal recessive disease; is a neuronal ceroid lipofuscinosis
Evidence codes: IEA electronic annotation; TAS traceable author statement

Associated genes (1):
- Cln5 (ceroid-lipofuscinosis, neuronal 5): implicated via orthology, IEA based on CLN5 (Hsa) | implicated, TAS (Cln5<tm1Pltn>) PMID:15459177
